# alexithymia

Organism: Danio rerio
Source: Alliance of Genome Resources disease annotations
Evidence codes: IEA electronic annotation

An agnosia that is a deficiency in understanding, processing, or describing emotions.

Associated genes (3):
- ankk1 (ankyrin repeat and kinase domain containing 1): implicated via orthology, IEA based on ANKK1 (Hsa)
- slc6a4a (solute carrier family 6 member 4a): implicated via orthology, IEA based on SLC6A4 (Hsa)
- slc6a4b (solute carrier family 6 member 4b): implicated via orthology, IEA based on SLC6A4 (Hsa)

Identifier: DOID:0060131
Parent terms: is a agnosia
